# myofibrillar myopathy 6

Organism: Homo sapiens
Source: Alliance of Genome Resources disease annotations
Evidence codes: IAGP association of genotype and phenotype; IEA electronic annotation

A myofibrillar myopathy that is characterized by onset in the first decade of progressive generalized and proximal muscle weakness, respiratory insufficiency, cardiomyopathy, and skeletal deformities related to muscle weakness and that has material basis in heterozygous mutation in the BAG3 gene on chromosome 10q26.

Associated genes (1):
- BAG3 (BAG cochaperone 3): implicated via orthology, IEA based on bag3 (Dre) | implicated, IAGP

Identifier: DOID:0080097
Synonyms: BAG3-related myofibrillar myopathy; MFM6
Parent terms: is a autosomal dominant disease; is a myofibrillar myopathy
